# Enalapril maleate

Organism: Homo sapiens
Source: DSigDB
Evidence: text mining of abstracts

Genes named with it (39):
- ACE (angiotensin I converting enzyme): PMID 24127029, 21454172, 22267620, 23866484, 23091561, 21878067
- AGT (angiotensinogen): PMID 22448661, 22529547, 24216112, 21393355, 21278183, 21576655
- ALB (albumin): PMID 21298056, 23723672, 20358155, 23611519, 22652374, 24009953
- ATP1B1 (ATPase Na+/K+ transporting subunit beta 1): PMID 21276096, 22001225, 23804763, 21169364, 20221732, 19887527
- ATP8A2 (ATPase phospholipid transporting 8A2): PMID 22633148, 20148947, 20168331, 23350029, 23221642, 20703307
- AURKB (aurora kinase B): PMID 24560177, 23056927, 23563576, 23547034, 21040718, 22198047
- BBS9 (Bardet-Biedl syndrome 9): PMID 23338602, 22878739, 24786354, 25024905, 23687054, 23142858
- BEST1 (bestrophin 1): PMID 21798531, 21159010, 21273767, 21902446, 24009953, 24009294
- CCN2 (cellular communication network factor 2): PMID 24864155, 21594754, 23673415, 23673415, 21416479
- DECR1 (2,4-dienoyl-CoA reductase 1): PMID 23920063, 20436217, 20720404, 24222043, 21957179, 23973752
- DIANPH: PMID 23664882, 20966122, 23169362, 21955862, 21772148, 23245807
- DMC1 (DNA meiotic recombinase 1): PMID 20920212, 23973374, 20798837, 21660706, 21363965, 20015079
- EDN1 (endothelin 1): PMID 21660675, 21660675, 24041954, 22652374, 21423293, 21423293
- FN1 (fibronectin 1): PMID 24864155, 22129820, 20006961, 22652374, 21791922, 24941431
- HFM1 (helicase for meiosis 1): PMID 22636770, 20723756, 23389467, 25095995, 23295671, 23276924
- HSD17B4 (hydroxysteroid 17-beta dehydrogenase 4): PMID 20705534, 21660675, 22974788, 24378999, 24906174, 21760473
- HSPD1 (heat shock protein family D (Hsp60) member 1): PMID 21178164, 24038697, 21998415, 23908151, 22169695, 21948050
- IL6 (interleukin 6): PMID 23369979, 20051840, 21276574, 21265103, 24239644, 23625113
- INS (insulin): PMID 23734984, 24560177, 21278183, 22180357, 21104642, 23406757
- ITS: PMID 23688383, 23280323, 22817876, 20153593, 24330254
- KALRN (kalirin RhoGEF kinase): PMID 20148947, 22949705, 22253018, 22910126, 22940650, 20920212
- KCNJ14 (potassium inwardly rectifying channel subfamily J member 14): PMID 20525790, 22408962, 21697094, 24793099, 23355610
- KNG1 (kininogen 1): PMID 23471234, 20506651, 23469905, 20966761, 21430409, 20614101
- LEP (leptin): PMID 20602303, 24428812, 23800977, 20614101, 20012594, 24517411
- MCCC2 (methylcrotonyl-CoA carboxylase subunit 2): PMID 23315406, 20008111, 19661514, 21421926, 21075907, 21984664
- MPO (myeloperoxidase): PMID 24635387, 24836352, 22752270, 21957179, 24873034
- NR3C2 (nuclear receptor subfamily 3 group C member 2): PMID 24828035, 24059494, 24059494, 23661677, 24068049
- PHETA1 (PH domain containing endocytic trafficking adaptor 1): PMID 20081016, 23300151, 22984141, 24141856, 24141856, 24141856
- PLXNA3 (plexin A3): PMID 19481278, 24051128, 22493613, 21180027, 24623146, 21284829
- RAD52 (RAD52 DNA repair protein): PMID 20036743, 23260129, 20206282, 23646187, 21454474, 23770697
- RHO (rhodopsin): PMID 20519377, 19966009, 20142543, 24378999, 24051253
- ROS1 (ROS proto-oncogene 1, receptor tyrosine kinase): PMID 23939043, 21646348, 22492934, 21479266, 23973752
- SERPINF2 (serpin family F member 2): PMID 21311886, 21037033, 22544790, 22430988, 21335389, 23333887
- SHBG (sex hormone binding globulin): PMID 22025233, 21660675, 24378999, 24906174, 21760473
- SLC7A1 (solute carrier family 7 member 1): PMID 23223818, 23184333, 19893496, 22752270, 23422724, 22464881
- SSB (small RNA binding exonuclease protection factor La): PMID 22051194, 22373918, 21170359, 23808153, 21187148, 21790018
- TAF8 (TATA-box binding protein associated factor 8): PMID 23316046, 24891441, 23276924, 24709747, 21170359, 21784925
- TNF (tumor necrosis factor): PMID 22180357, 19960445, 22524837, 20051840, 20051840, 20398183
- WDTC1 (WD and tetratricopeptide repeats 1): PMID 22192312, 23959663, 21133394, 22001565, 21035462
